basal cell carcinoma cell
Homo sapiens, Harmonizome dataset TISSUES Text-mining Tissue Protein Expression Evidence Scores

Basal cell carcinoma is the most common form of skin cancer and accounts for more than 90 percent of all skin cancer in the U.S. These cancers almost never spread (metastasize) to other parts of the body. They can, however, cause damage by growing and invading surrounding tissue. (BRENDA Tissue and Enzyme Source Ontology, BTO_0001298)

Set type: tissue
Association: protein-tissue associations from automated text-mining of biomedical literature
Measurement: association by text-mining

Genes (39):
ZNF396 IGF2BP1 DFFA OGFR MCL1 HES1 ARHGAP35 SP3 SMO ETS2 GLI1 CD200 IL6 DHDH GLI2 STAT3 ETS1 DSP NOTCH2NLA NOTCH2 TP53 GADD45A UCN BCL2L1 CASP8
BMI1 BAX CXCL12 IFI27 PTGS2 LPO IFNA2 CXCR4 IVL KRT5 TLR7 MMP13 PTCH1 CASP3
